# ZNF385B (zinc finger protein 385B)

Organism: Homo sapiens
Source: ChEA3, Enrichr query co-occurrence library
Content: the 300 genes that most often appear with the factor in gene lists submitted for enrichment analysis

Co-occurring genes (299):
DLEC1, KCNMA1, EGR1, CADPS2, HOOK1, NRXN1, CNTNAP2, CXCL10, AURKB, PTP4A3, AFF3, ESRRG, RBFOX1, NRXN3, VSNL1, HOOK2, SYT1, PTPRN2, DCLK1, FOS, SERPINB8, PRICKLE1, LRIG1, ADCY1, PDE4D,
SORBS2, CHRM3, RYR2, METAP2, RELN, ZBTB16, CACNA2D3, NTM, PSD3, MLF2, MRTFA, DPYSL2, RORA, ANK3, NELL2, DDR2, ROBO2, DNER, PXDN, SLIT2, GABRB3, CLSTN2, BCHE, NRG1, SLIT1,
CHEK2, DLGAP1, PCDH7, ANKS1B, PLPPR3, MME, NFIA, CADPS, ERBB4, NEDD4L, RIMS1, NCOA3, NTRK2, NAV2, INPP4B, NRCAM, MEF2C, CNTN4, RCAN2, PCDHB16, MECOM, TENM2, LGALSL, NEGR1, ANK2,
PDE4B, VSIG2, LPL, CDH19, PCDH9, DPP6, THRB, CCN2, CNTN1, NLGN1, CGNL1, TRHDE, LGALS12, CACNA1A, KIT, DLGAP2, CADM2, SLC8A1, MAL2, LHFPL3, DTNA, PLCB1, SH3GL2, ARHGAP42, TACC2,
RBMS3, PKIB, HHAT, BHLHE40, MPP2, SYBU, PPARGC1A, ALDH1A3, FGF12, CD36, NELL1, POLR2D, PRUNE2, KIAA1217, CAV1, CHN2, CXCL12, ARID5B, EPAS1, PRKCE, NBEA, SEMA3C, GPM6A, EPHA3, NREP,
HDAC9, PRKG1, NMNAT2, CSMD1, CADM1, GRIK5, SHANK2, ABTB3, IGFBP3, GHR, SGK1, MACROD2, RAPGEF4, KLF4, FAT3, SPOCK1, THBS1, MET, NEBL, ABCA1, LPAR1, ITPR1, FOSB, NR2F2, NIBAN1,
PCLO, SLC4A4, AUTS2, KCNIP4, REEP1, NAV3, CELF2, CHD6, PALLD, VCAN, MAP1B, LRP1B, CPA4, CELSR1, ATF3, SLC7A11, KCND2, PRKCB, IGFBP5, DMD, ADGRL3, EPHB1, RIMS2, ATRNL1, ANK1,
ATP8A2, TINAGL1, HSPB8, CDH13, NCALD, TSPAN7, BDNF, GPC6, PTPRD, CDK14, ADM, NR3C2, CDH2, EEF1A2, STK39, CA2, AKAP6, PAEP, CTNNA3, HECW1, RBM24, FMO4, CPAMD8, SV2B, EFEMP1,
CTNND2, FN1, PCDHGA5, PKN1, ANGPT1, ADGRV1, PDE10A, SDK1, OSER1, DPYSL3, TFPI, EPHA7, STEAP2, LSAMP, SERPINE1, NTNG2, MAGI2, PARM1, NDRG4, RTN1, ROBO1, DPP4, TENM1, SORL1, STC2,
GPR158, LDB2, ERC2, SLC38A4, IRX3, OPCML, MAOA, CLU, ZFPM2, EFNA5, RARB, TMTC1, SYNE1, AKAP12, EBF1, IQGAP2, SEMA3A, ALDH1A2, TMEM100, MYLK, ITM2C, FHL2, ATP1B1, TNS3, COBL,
MYRIP, CYFIP2, PTPRM, EPHA4, EGFR, CDH4, MPPED2, SNAP25, FRY, CTNNA2, STXBP6, ATP1A2, VAV3, COL14A1, ABCB1, PPP2R2B, IRS1, ANO3, SEMA3E, FZD9, ESR1, FLRT2, ZBTB20, DST, NFIB,
CREB5, GUCY1A2, ETV1, DACH1, PDZD2, FKBP5, ZNF385D, LIFR, PLXNA2, NPNT, GNAO1, CACNA2D1, FHOD3, FGFR1, FADS1, CCBE1, DOK6, CDH8, HCN1, FRMD4A, CPE, UNC5D, FGF13, PLXNC1
